Organism: Homo sapiens
Source: Harmonizome dataset GO Molecular Function Annotations 2015
Set type: molecular function

Genes (9):
ADRM1, BAG6, PSMD14, PSMF1, PSMG1, SACS, UBD, UCHL5, USP14

Gene list: proteasome binding
Interacting selectively and non-covalently with a proteasome, a large multisubunit protein complex that catalyzes protein degradation. (Gene Ontology, GO_0070628)
Link: http://amigo.geneontology.org/amigo/term/GO:0070628
